# normal histone H4 binding

Organism: Schizosaccharomyces pombe
Source: PomBase single-locus phenotype annotations

A molecular function phenotype in which occurrence of histone H4 binding by a gene product (usually a protein) in a mutant is normal (i.e. indistinguishable from wild type). The affected gene product may be encoded by the mutated gene, or by a different gene.

Genes whose perturbation gives this phenotype (2):
- pcf1 (histone H3-H4 chaperone, CAF assembly factor (CAF-1) complex subunit A Pcf1): pcf1-KER* (amino_acid_mutation, Not assayed or wild type, Other) PMID:38376141
- pol1 (DNA-directed DNA polymerase alpha catalytic subunit POL1): pol1-deltaalpha1 (partial_amino_acid_deletion, Not assayed or wild type, Co-immunoprecipitation experiment) PMID:39094570; pol1-deltaalpha3 (partial_amino_acid_deletion, Not assayed or wild type, Co-immunoprecipitation experiment) PMID:39094570

Identifier: FYPO:0008273
Parent terms: is a normal histone binding
